Pathway: autophagy pathway
Species: Mus musculus
Database: Rat Genome Database Pathway Ontology annotations
Description: The autophagic pathway involves the sequestration of misfolded or long-lived proteins and of defective organelles within double membrane vesicles, and delivery of the cargo to lysosomes for degradation and recycling. It is also known as macroautophagy, or bulk autophagy.
Identifier: PW:0000278
Parent terms: is a cellular autophagy pathway
Evidence codes: IEA electronic annotation; ISO sequence orthology; TAS traceable author statement

Genes annotated directly (43):
- Atg14 (autophagy related 14): ISO PMID:20034776
- Atg4a (autophagy related 4A, cysteine peptidase): IEA from KEGG; ISO PMID:15325588
- Lamp1 (lysosomal-associated membrane protein 1): TAS PMID:20548331; ISO PMID:18690537
- Vamp3 (vesicle-associated membrane protein 3): ISO PMID:20548331
- Uvrag (UV radiation resistance associated gene): ISO PMID:20034776
- Atg13 (autophagy related 13): ISO PMID:20034776
- Pik3c3 (phosphatidylinositol 3-kinase catalytic subunit type 3): IEA from KEGG; ISO PMID:20034776
- Becn1 (beclin 1, autophagy related): IEA from KEGG; ISO PMID:15325588; ISO PMID:16697404; 1 more
- Vamp7 (vesicle-associated membrane protein 7): ISO PMID:20548331
- Atg4d (autophagy related 4D, cysteine peptidase): IEA from KEGG; ISO PMID:15325588
- Ulk2 (unc-51 like kinase 2): IEA from KEGG; ISO PMID:20034776
- Rb1cc1 (RB1-inducible coiled-coil 1): ISO PMID:20034776
- Rab33b (RAB33B, member RAS oncogene family): ISO PMID:20548331
- Tsg101 (tumor susceptibility gene 101): ISO PMID:19535733
- Snf8 (SNF8, ESCRT-II complex subunit, homolog (S. cerevisiae)): ISO PMID:19535733
- Gabarap (gamma-aminobutyric acid receptor associated protein): IEA from KEGG; ISO PMID:15325588; ISO PMID:20562859
- Rab7 (RAB7, member RAS oncogene family): ISO PMID:20548331
- Ulk1 (unc-51 like kinase 1): IEA from KEGG; ISO PMID:15325588; ISO PMID:20034776
- Rab11a (RAB11A, member RAS oncogene family): ISO PMID:20548331
- Map1lc3b (microtubule-associated protein 1 light chain 3 beta): ISO PMID:15325588; ISO PMID:20562859
- Gabarapl2 (GABA type A receptor associated protein like 2): IEA from KEGG; ISO PMID:15325588; ISO PMID:20562859
- Lamp2 (lysosomal-associated membrane protein 2): TAS PMID:20548331
- Atg5 (autophagy related 5): IEA from KEGG; ISO PMID:18059433; ISO PMID:20034776
- Atg4b (autophagy related 4B, cysteine peptidase): IEA from KEGG; ISO PMID:15325588
- Rubcn (RUN domain and cysteine-rich domain containing, Beclin 1-interacting protein): ISO PMID:20034776
- Atg4c (autophagy related 4C, cysteine peptidase): IEA from KEGG; ISO PMID:15325588
- Atg9b (autophagy related 9B): ISO PMID:20034776
- Atg3 (autophagy related 3): IEA from KEGG; ISO PMID:15325588; ISO PMID:17110912; 1 more
- Atg9a (autophagy related 9A): ISO PMID:20034776
- Gabarapl1 (GABA type A receptor associated protein like 1): IEA from KEGG; ISO PMID:20562859
- Vps4a (vacuolar protein sorting 4A): ISO PMID:19535733
- Rab5a (RAB5A, member RAS oncogene family): ISO PMID:20548331
- Chmp3 (charged multivesicular body protein 3): ISO PMID:19535733
- Acp2 (acid phosphatase 2, lysosomal): ISO PMID:18690537
- Atg10 (autophagy related 10): ISO PMID:15325588; ISO PMID:20034776
- Hgs (HGF-regulated tyrosine kinase substrate): TAS PMID:19535733
- Atg7 (autophagy related 7): IEA from KEGG; ISO PMID:15325588; ISO PMID:17665967; 1 more
- Pik3r4 (phosphoinositide-3-kinase regulatory subunit 4): IEA from KEGG; ISO PMID:20034776
- Chmp2b (charged multivesicular body protein 2B): TAS PMID:19535733
- Map1lc3a (microtubule-associated protein 1 light chain 3 alpha): ISO PMID:15325588; ISO PMID:17665967; ISO PMID:20562859
- Atg16l1 (autophagy related 16 like 1): ISO PMID:15325588; ISO PMID:20034776
- Atg16l2 (autophagy related 16 like 2): ISO PMID:15325588; ISO PMID:20034776
- Atg12 (autophagy related 12): IEA from KEGG; ISO PMID:15325588; ISO PMID:18059433; 1 more

Genes annotated directly: IEA from KEGG (19):
- Ifna1 (interferon alpha 1)
- Ifna11 (interferon alpha 11)
- Ifna12 (interferon alpha 12)
- Ifna13 (interferon alpha 13)
- Ifna14 (interferon alpha 14)
- Ifna15 (interferon alpha 15)
- Ifna2 (interferon alpha 2)
- Ifna4 (interferon alpha 4)
- Ifna5 (interferon alpha 5)
- Ifna6 (interferon alpha 6)
- Ifna7 (interferon alpha 7)
- Ifna9 (interferon alpha 9)
- Ifnab (interferon alpha B)
- Ifng (interferon gamma)
- Ins1 (insulin I)
- Ins2 (insulin II)
- Prkaa1 (protein kinase, AMP-activated, alpha 1 catalytic subunit)
- Prkaa2 (protein kinase, AMP-activated, alpha 2 catalytic subunit)
- Ulk3 (unc-51-like kinase 3)
